antiviral innate immune response
Rattus norvegicus, Gene Ontology annotations

A defense response against viruses mediated through an innate immune response. An innate immune response is mediated by germline encoded components that directly recognize components of potential pathogens.

Identifier: GO:0140374
Parent terms: is a innate immune response; is a defense response to virus
Aspect: biological process
Evidence codes: IBA biological aspect of ancestor; IEA electronic annotation; ISO sequence orthology; ISS sequence or structural similarity

Genes annotated directly (13):
- Cxcl10 (C-X-C motif chemokine ligand 10): involved in, IEA
- Gbp2 (guanylate binding protein 2): involved in, ISS
- Hcfc2 (host cell factor C2): acts upstream of or within, ISO
- Hdac6 (histone deacetylase 6): involved in, ISS
- Ifih1 (interferon induced with helicase C domain 1): acts upstream of or within, ISO | involved in, IBA; IEA; ISO
- Ifit2 (interferon-induced protein with tetratricopeptide repeats 2): acts upstream of or within, ISO | involved in, ISO
- Mavs (mitochondrial antiviral signaling protein): acts upstream of or within, ISO | involved in, ISO
- Morc3 (MORC family CW-type zinc finger 3): involved in, IBA; IEA; ISO
- Traf3ip3 (TRAF3 interacting protein 3): acts upstream of or within, ISO
- Trim65 (tripartite motif-containing 65): acts upstream of or within, ISO | involved in, IEA
- Trim80 (tripartite motif protein 80): involved in, IEA
- Zbp1 (Z-DNA binding protein 1): involved in, IBA; ISO
- Zdhhc1 (zDHHC palmitoyltransferase 1): involved in, IBA; ISO

Genes annotated directly: involved in, IEA; ISO (26):
Cgas, Dhx15, Dhx16, Dhx35, Herc6, Kat2a, Nck1, Pml, Rig1, Smarca5, Sting1, Tbk1, Tnf, Trim10, Trim11, Trim21, Trim25, Trim27, Trim28, Trim31, Trim59, Trim6, Trim8, Ubl7, Usp20,
Usp44

Genes annotated directly: involved in, ISO (40):
Apobec3 Clpb Dus2 Eif2ak2 Ifit3 Irf3 Mbl2 Mid2 Myo1f Nlrp1a Nmb Otud4 Pde12 Phb1 Phb2 Prkra Rela Rhot1 Rpsa Serinc3 Syk Tmem120a Traf3 Traf6 Trim13
Trim14 Trim15 Trim26 Trim32 Trim35 Trim5 Trim56 Trim62 Trim7 Uap1 Ube2n Ube2w Usp18 Usp7 Zdhhc11

Genes annotated directly: involved in, ISS; IEA; ISO (4):
Atad3a, Nmbr, Pbld1, Rnf135

Genes annotated directly: involved in, ISS; ISO (6):
Akap1, Serinc5, Marchf2, Senp7, Duox1, Nlrp6

Genes annotated directly: involved in, IBA (11):
- Dhx58 (DEXH-box helicase 58)
- Ifit1 (interferon-induced protein with tetratricopeptide repeats 1)
- Oas1a (2'-5' oligoadenylate synthetase 1A)
- Oas1b (2-5 oligoadenylate synthetase 1B)
- Oas1d (2'-5' oligoadenylate synthetase 1D)
- Oas1h (2 ' -5 ' oligoadenylate synthetase 1H)
- Oas1i (2 ' -5 ' oligoadenylate synthetase 1I)
- Oas2 (2'-5' oligoadenylate synthetase 2)
- Oas3 (2'-5'-oligoadenylate synthetase 3)
- Oasl (2'-5'-oligoadenylate synthetase-like)
- Oasl2 (2'-5' oligoadenylate synthetase-like 2)
